Organism: Homo sapiens
Source: Enrichr library ARCHS4 Kinases Coexp
Set type: genes whose expression correlates most with the named gene across public RNA-seq samples
Resource: http://amp.pharm.mssm.edu/archs4

Genes (299):
A2ML1, AC073065.3, ADAMTS4, ADTRP, AGR2, ALS2CL, AMN, ANKS4B, ANO9, AOC1, AQP8, ARHGEF16, ARMC10, ATP10B, ATP2C2, ATP8B1, B3GALT5, B3GNT3, BAIAP2L2, BCL2L14, BCL2L15, BDH1, BICDL2, BNIPL, BTNL3,
BTNL8, C11orf86, C2orf81, C4orf36, C6orf132, CA4, CA5A, CAPN5, CBLC, CCDC120, CCNB3P1, CDC42EP5, CDH17, CDHR2, CDHR5, CDX1, CDX2, CEACAM1, CEACAM7, CERS3, CES2, CGN, CHMP4C, CHP2, CHST12,
CKMT1A, CLCA1, CLCA4, CLDN23, CLDN3, CLDN4, CLDN7, CLN3, CLRN3, CNFN, CNKSR3, CRNN, CRPPA, CRYBG2, CSTA, CTD-3066C23.1, CYP4F12, DHRS11, DISP2, DPEP1, DSC2, DSG3, DYNLT4, EEF1B2P6, EHF,
ELF3, ELMO3, ENDOU, ENTPD8, EPCAM, EPPK1, EPS8L1, EPS8L2, EPS8L3, ERBB3, ERN2, EVPL, FABP1, FAM221A, FAM25A, FAM3D, FCGBP, FFAR4, FOXN1, FUT2, FUT3, FUT6, FXYD3, GABPB2, GBP6,
GCNT3, GPA33, GPR15LG, GRHL1, GSDMA, GSDMB, GTF2IRD2, GUCA2A, GUCA2B, GUCY2C, HCAR1, HERC2P5, HERC2P8, HES2, HHLA2, HSD11B2, HSD17B2, IGHA2, IHH, IL17RE, IL36A, INAVA, IQANK1, ISX, ITLN1,
KCNG4, KCNK6, KLF5, KLK10, KLK13, KRT13, KRT20, KRT4, KRT78, KRTAP9-6, LAD1, LGALS4, LINC00933, LIPH, LLGL2, LRRC19, LRRC31, LY6D, LYPD2, LYPD3, LYPD5, LYPD8, MANSC1, MAP3K15, MAPK13,
MARVELD3, METTL2B, MISP, MOGAT2, MPLKIP, MS4A10, MS4A12, MST1R, MTMR11, MUC12, MUC13, MUC2, MUC21, MYH14, MYO1A, MYO1D, NCCRP1, NDUFV3, NHERF4, NHSL3, NKAP, NMNAT1, NPFFR1, NRBF2P5, NXPE1,
NXPE4, OPA3, OPHN1, PADI1, PBLD, PCSK7, PDE4C, PEX26, PGCKA1, PGLYRP3, PHGR1, PIGR, PKNOX2, PKP3, PLA2G4E, PLCD3, PLEKHG6, PLPP2, POF1B, PPL, PPP1R13L, PPP1R14D, PROM2, PRR15, PRR15L,
PRSS22, PRSS27, PRSS8, PTPRH, PXMP4, RAB25, RAPGEFL1, REG4, RGS12, RHCG, RP11-192H23.4, RP11-2I17.1, RP11-331G2.6, RP11-339B9.1, RP11-586D19.1, RPS6KA5, RRN3P3, S100A14, S1PR2, SACK1E, SACK1F, SACK1G, SACK1H, SCEL, SCIN,
SCNN1A, SCNN1B, SDCBP2, SERINC2, SETP14, SH2D3A, SH3RF2, SLC15A1, SLC25A16, SLC26A3, SLC35A3, SLC35E3, SLC39A4, SLC39A5, SLC3A1, SLC44A4, SLC51A, SLC51B, SLC67A1, SLC9A2, SLC9A3, SLC9A4, SLURP1, SMIM31, SPINK5,
SPINK7, SPINT1, SPIRE2, SPNS2, SPRR1A, SPRR1B, SPRR3, ST14, ST6GALNAC1, STAP2, SULT2B1, TFF3, TGM1, TGM3, TJP3, TLCD2, TMC4, TMEM184A, TMEM266, TMEM45B, TMEM54, TMIGD1, TMPRSS11B, TMPRSS11E, TMPRSS2,
TRIM15, TRIM29, TRIM31, TRIM73, TRPM4, TSLIG3C, TSPAN8, TTC22, USH1C, VDR, VIL1, VILL, WIPF2, XKR9, ZBTB7C, ZBTB8B, ZG16, ZNF26, ZNF283, ZNF556, ZNF665, ZNF750, ZNF793, ZNF90P3

Gene list: PTK6 human kinase ARCHS4 coexpression
